# renal vesicle progenitor cell differentiation

Organism: Mus musculus
Source: Gene Ontology annotations
Aspect: biological process
Evidence codes: IMP mutant phenotype

The process in which relatively unspecialized cells acquire specialized structural and/or functional features that characterize the renal vesicle progenitor cells of the kidney as it progresses from its formation to the mature state. A renal vesicle progenitor cell is a cell that will give rise to terminally differentiated cells of the renal vesicle without self-renewing.

Genes annotated directly (1):
- Osr1 (odd-skipped related transcription factor 1): involved in, IMP PMID:18835385

Identifier: GO:0072184
Parent terms: is a cell differentiation involved in kidney development; part of renal vesicle development
